# Multiple congenital anomalies-hypotonia-seizures syndrome type 2

Organism: Homo sapiens
Source: Orphanet rare diseases and associated genes

A rare, genetic, lethal, neurometabolic malformation syndrome characterized by multiple, variable, congenital cardiac (systolic murmur, atrial septal defect), urinary (duplicated collecting system, vesicoureteral reflux) and central nervous system (thin corpus callosum, cerebellar hypoplasia) malformations associated with neonatal hypotonia, early-onset epileptic encephalopathy, and myoclonic seizures. Craniofacial dysmorphism (prominent occiput, enlarged fontanel, fused metopic suture, upslanted palpebral fissures, overfolded helix, depressed nasal bridge, anteverted nose, malar flattening, microstomy with downturned corners, Pierre-Robin sequence, high arched palate, short neck) and other manifestations (joint contractures, hyperreflexia, dysplastic nails, developmental delay) are also observed.

Associated genes (1):
- PIGA (phosphatidylinositol glycan anchor biosynthesis class A): disease-causing germline mutation(s)

Identifier: ORPHA:300496
Parent terms: is a Congenital disorder of glycosylation with developmental anomaly; is a Multiple congenital anomalies/dysmorphic syndrome-intellectual disability; is a Disorder of glycosphingolipid and glycosylphosphatidylinositol anchor glycosylation; is a Congenital disorder of glycosylation with epilepsy as a major feature; is a Genetic multiple congenital anomalies/dysmorphic syndrome-intellectual disability
